Organism: Macaca mulatta
Source: Gene Ontology annotations
Aspect: molecular function
Evidence codes: IBA biological aspect of ancestor; IEA electronic annotation

Genes annotated directly (2):
- ADSS1: enables, IEA; IBA
- ADSS2: enables, IBA; IEA

GO term: adenylosuccinate synthase activity
Catalysis of the reaction: L-aspartate + GTP + IMP = N(6)-(1,2-dicarboxyethyl)-AMP + GDP + 3 H+ + phosphate.
Identifier: GO:0004019
Parent terms: is a ligase activity, forming carbon-nitrogen bonds
